# TTYH1

Organism: Homo sapiens
Source: miEAA, miRTarBase mature

microRNAs (16):
hsa-miR-4663 hsa-miR-6830-3p hsa-miR-6846-3p hsa-miR-4776-5p hsa-miR-186-5p hsa-miR-3133 hsa-miR-628-5p hsa-miR-4535 hsa-miR-4520-2-3p hsa-miR-8077 hsa-miR-7160-5p hsa-miR-511-5p hsa-miR-4529-3p hsa-miR-7850-5p hsa-miR-711 hsa-miR-9-5p
